Organism: Xenopus tropicalis
Source: Gene Ontology annotations
Aspect: molecular function
Evidence codes: IBA biological aspect of ancestor; IEA electronic annotation

Genes annotated directly (5):
- kif1a (kinesin family member 1A): enables, IEA
- kif20b (kinesin family member 20B): enables, IBA
- kif11 (kinesin family member 11): enables, IBA
- kif1b (kinesin family member 1B): enables, IEA
- kif3b (kinesin family member 3B): enables, IBA

GO term: plus-end-directed microtubule motor activity
A motor activity that generates movement along a microtubule toward the plus end, driven by ATP hydrolysis.
Identifier: GO:0008574
Synonyms: ATP-dependent microtubule motor activity, plus-end-directed; ATP-dependent plus-end-directed microtubule motor activity; microtubule motor activity, plus-end-directed; plus-end-directed ATP-dependent microtubule motor activity
Parent terms: is a microtubule motor activity
